Organism: Saccharomyces cerevisiae S288C
Source: Gene Ontology annotations
Aspect: biological process
Evidence codes: IEA electronic annotation; RCA reviewed computational analysis

Genes annotated directly (5):
- ADE17 (bifunctional phosphoribosylaminoimidazolecarboxamide formyltransferase/IMP cyclohydrolase ADE17): involved in, RCA
- ADE13 (adenylosuccinase ADE13): involved in, IEA; RCA
- ADE16 (bifunctional phosphoribosylaminoimidazolecarboxamide formyltransferase/IMP cyclohydrolase ADE16): involved in, RCA
- ADE2 (phosphoribosylaminoimidazole carboxylase ADE2): involved in, RCA
- ADE1 (phosphoribosylaminoimidazolesuccinocarboxamide synthase): involved in, IEA; RCA

Further genes annotated to more specific terms (44):
- ADE12 (adenylosuccinate synthase)
- ADE4 (amidophosphoribosyltransferase)
- ADE57 (bifunctional aminoimidazole ribotide synthase/glycinamide ribotide synthase)
- ADE6 (phosphoribosylformylglycinamidine synthase)
- ADE8 (phosphoribosylglycinamide formyltransferase)
- ADK1 (adenylate kinase ADK1)
- ADK2 (adenylate kinase ADK2)
- ADO1 (adenosine kinase)
- AMD1 (AMP deaminase)
- APT1 (adenine phosphoribosyltransferase APT1)
- APT2 (adenine phosphoribosyltransferase APT2)
- ATP1 (F1F0 ATP synthase subunit alpha)
- ATP14 (F1F0 ATP synthase subunit h)
- ATP15 (F1F0 ATP synthase subunit epsilon)
- ATP16 (F1F0 ATP synthase subunit delta)
- ATP17 (F1F0 ATP synthase subunit f)
- ATP18 (F1F0 ATP synthase subunit i)
- ATP19 (F1F0 ATP synthase subunit k)
- ATP2 (F1F0 ATP synthase subunit beta)
- ATP20 (F1F0 ATP synthase subunit g)
- ATP3 (F1F0 ATP synthase subunit gamma)
- ATP4 (F1F0 ATP synthase subunit 4)
- ATP5 (F1F0 ATP synthase subunit 5)
- ATP6 (F1F0 ATP synthase subunit a)
- ATP7 (F1F0 ATP synthase subunit d)
- ATP8 (F1F0 ATP synthase subunit 8)
- CYR1 (adenylate cyclase)
- GUA1 (GMP synthase (glutamine-hydrolyzing))
- GUK1 (guanylate kinase)
- HPT1 (hypoxanthine phosphoribosyltransferase)
- IMD2 (IMP dehydrogenase IMD2)
- IMD3 (IMP dehydrogenase IMD3)
- IMD4 (IMP dehydrogenase IMD4)
- MCO10 (Mco10p)
- NCA3 (SUN family protein NCA3)
- OLI1 (F0 ATP synthase subunit c)
- RNR1 (ribonucleotide-diphosphate reductase subunit RNR1)
- RNR2 (ribonucleotide-diphosphate reductase subunit RNR2)
- RNR3 (ribonucleotide-diphosphate reductase subunit RNR3)
- RNR4 (ribonucleotide-diphosphate reductase subunit RNR4)
- SNZ2 (pyridoxine biosynthesis protein SNZ2)
- TIM11 (F1F0 ATP synthase subunit e)
- XPT1 (xanthine phosphoribosyltransferase)
- YNK1 (nucleoside diphosphate kinase)

GO term: purine ribonucleotide biosynthetic process
The chemical reactions and pathways resulting in the formation of a purine ribonucleotide, a compound consisting of ribonucleoside (a purine base linked to a ribose sugar) esterified with a phosphate group at either the 3' or 5'-hydroxyl group of the sugar.
Identifier: GO:0009152
Synonyms: purine ribonucleotide anabolism; purine ribonucleotide biosynthesis; purine ribonucleotide formation; purine ribonucleotide synthesis
Parent terms: is a purine nucleotide biosynthetic process; is a purine ribonucleotide metabolic process; is a ribonucleotide biosynthetic process
Child terms with annotated genes: AMP biosynthetic process (5); cAMP biosynthetic process (1); ADP biosynthetic process (2); GMP biosynthetic process (13); GTP biosynthetic process (4); IMP biosynthetic process (12); ATP biosynthetic process (19); GDP biosynthetic process (1); XMP biosynthetic process (2); purine ribonucleotide salvage (6)
